KDM2A (lysine demethylase 2A)
Homo sapiens, TFLink, small-scale evidence

Targets (3):
- SOX2 (SRY-box transcription factor 2): inferred by curator [TRRUST]; PMID 29087512, 23872478
- NANOG (Nanog homeobox): inferred by curator [TRRUST]; PMID 29087512, 23872478
- EREG (epiregulin): inferred by curator [TRRUST]; PMID 29087512, 23074094
